Organism: Mus musculus
Source: Gene Ontology annotations
Aspect: biological process
Evidence codes: IEA electronic annotation; ISO sequence orthology

Genes annotated directly (1):
- Foxj2 (forkhead box J2): involved in, IEA; ISO

GO term: negative regulation of blood vessel endothelial cell differentiation
Any process that stops, prevents, or reduces the frequency, rate or extent of blood vessel endothelial cell differentiation.
Identifier: GO:0110059
Parent terms: is a negative regulation of endothelial cell differentiation; is a regulation of blood vessel endothelial cell differentiation
Regulates: negatively regulates blood vessel endothelial cell differentiation
